TGIF2LY (TGFB induced factor homeobox 2 like Y-linked)
Homo sapiens, ChEA3 tissue library, cervix

Content: genes co-expressed with the factor in samples of this tissue

Co-expressed genes (300):
AC004006.2, PRR20FP, RAB28P3, RP11-291H24.1, KRTAP9-12P, RP11-750I4.2, USP17L13, OR4A41P, UBE2V1P9, OR2V1, RP3-365I19.2, USP17L24, USP17L25, USP17L26, OR6C65, OR10N1P, TMEM202, OR52B2, RP4-639J15.2, RP5-1119A7.11, DNAJC19P8, RP11-666O2.1, RP11-959F10.4, AARS1P1, ABC12-47043100G14.2,
ABC9-43961700F1.1, ABCB10P1, ABHD17AP8, AC002127.2, AC004386.3, AC004866.1, AC005042.1, AC005176.3, AC005357.1, AC005626.3, AC006070.12, AC006133.3, AC006133.7, AC006328.1, AC006335.10, AC006335.6, AC006366.3, AC006390.4, AC006445.1, AC006499.9, AC006987.5, AC006989.2, AC007115.3, AC007274.2, AC007274.5,
AC007322.1, AC007322.3, AC007322.5, AC007322.7, AC007742.3, AC007967.3, AC007967.4, AC008173.1, AC008622.1, AC008641.1, AC008746.10, AC008984.5, AC009121.1, AC009161.1, AC009237.13, LINC03052, AC009237.4, AC009237.5, AC009237.6, AC009491.1, AC009491.2, AC009494.3, AC009892.2, AC009892.5, AC009892.9,
AC009947.2, AC009965.1, AC010086.5, AC010141.1, AC010141.4, AC010141.6, AC010141.8, AC010153.3, AC010518.2, AC010518.3, AC010655.1, AC010731.6, AC011233.2, AC011380.1, AC011998.2, AC012005.2, AC012075.1, AC012363.1, AC013269.5, AC013442.1, AC016694.2, AC016734.1, AC016907.2, AC016991.1, AC017019.1,
AC018880.2, AC018892.8, AC018902.1, AC019185.3, AC022210.1, AC023128.2, AC023274.4, AC023274.6, AC024361.1, AC026449.1, AC037482.2, AC053503.2, AC055866.1, AC062016.1, AC063956.1, AC063956.2, AC068135.1, AC068287.1, AC069499.1, AC073130.2, AC078899.4, AC079767.3, AC083939.1, AC084121.14, AC087499.8,
AC087651.1, AC087651.2, AC091069.1, AC091304.1, AC092421.1, AC092601.1, AC092628.3, AC097463.2, AC098784.1, AC103563.2, AC103563.6, AC104389.1, AC104389.2, AC104581.1, AC105009.1, AC106883.1, AC114755.2, AC126407.1, AC127391.3, AC133104.2, AC136896.2, AC151960.1, ACTR3BP1, ACTR3BP6, AE000659.41,
AE000660.21, AF196972.10, AF228730.13, AF254982.2, AGGF1P5, AGGF1P6, AGKP1, AL049872.1, AL135842.1, AL138751.1, AL158839.1, AL162426.1, AL356135.1, AL645922.1, ALDH7A1P3, ALDH7A1P4, AMELY, AP000244.11, AP000350.8, AP000435.3, AP000457.2, AP000567.27, AP001506.1, AP001888.1, APOBEC3AP1,
ARAFP1, ARAFP3, ARL2BPP8, ARSDP1, ARSFP1, ATG4AP1, ATP5F1AP8, ATP5F1EP1, ATP5MGP5, ATP6V0E1P4, AZU1P1, BNIP3P18, BNIP3P2, BNIP3P23, BNIP3P31, BNIP3P34, BPY2, BPY2B, BPY2C, BPY2DP, BRK1P2, LINC02914, C1QL1P1, CDRT15P5, C2orf69P3,
C2orf69P4, CDRT15P2, CDX4, CDY1, CDY10P, CDY11P, CDY12P, CDY13P, CDY14P, CDY15P, CDY17P, CDY18P, CDY19P, CDY1B, CDY20P, CDY22P, CDY23P, CDY2A, CDY2B, CDY3P, CDY4P, CDY5P, CDY6P, CDY8P, CDY9P,
CEACAMP3, CFTRP1, CFTRP2, CFTRP3, CH17-184J24.2, CH17-184J24.3, CH17-184J24.4, CH17-212P11.6, CH17-220P3.1, CH17-220P3.2, CH17-220P3.3, CH17-223I5.1, CH17-223I5.10, CH17-223I5.7, CH17-60O17.1, CH17-60O17.6, CHEK2P4, CLUHP1, CLUHP2, CNN2P11, COX5BP8, COX6CP8, CR753845.1, CRB3P1, CRYGA,
CRYGFP, CSN1S2AP, CSN2, CST12P, CST2P1, CST9LP1, CT476828.1, CT476828.10, CT476828.12, CT476828.13, CT476828.14, CT476828.15, CT476828.16, CT476828.17, CT476828.18, CT476828.19, CT476828.2, CT476828.23, CT476828.24, CT476828.25, CT476828.3, CT476828.4, CT476828.6, CT476828.7, CT476828.8,
CT476828.9, CT47A10, CT47A2, CT47A3, CT47A4, CT47A5, CT47A6, CT47A8, CT47A9, CTA-125H2.3, CTA-21C21.1, CTA-415G2.2, CTB-31C7.3, CTB-83J4.3, CTBP2P1, CTC-258N23.3, CTC-281M20.3, CTC-360J11.7, CTC-457E21.4, CTC-457E21.7, CTC-459F4.8, CTC-575C13.3, CTD-2005D20.1, CTD-2022H16.1, CTD-2027G2.1
